Organism: Homo sapiens
Source: DGIdb

Targets (4):
- PDE4A (phosphodiesterase 4A): inhibitor; ChEMBL
- PDE4B (phosphodiesterase 4B): inhibitor; ChEMBL
- PDE4C (phosphodiesterase 4C): inhibitor; ChEMBL
- PDE4D (phosphodiesterase 4D): inhibitor; ChEMBL

Compound: DOVRAMILAST
